Organism: Rattus norvegicus
Source: miEAA, GO Annotations indirect mature

microRNAs (33):
rno-miR-16-5p, rno-miR-133a-3p, rno-miR-218a-5p, rno-miR-1-3p, rno-miR-29b-3p, rno-miR-132-3p, rno-miR-214-3p, rno-miR-34a-5p, rno-miR-222-3p, rno-miR-7a-5p, rno-miR-128-3p, rno-miR-223-3p, rno-miR-676, rno-miR-327, rno-miR-34a-3p, rno-miR-24-3p, rno-miR-290, rno-miR-151-5p, rno-miR-378a-3p, rno-miR-499-5p, rno-miR-15b-5p, rno-miR-139-5p, rno-miR-320-3p, rno-miR-494-3p, rno-miR-409a-3p,
rno-miR-30e-5p, rno-miR-221-3p, rno-miR-30a-5p, rno-miR-21-3p, rno-miR-29a-3p, rno-miR-292-5p, rno-miR-423-3p, rno-miR-99a-5p

microRNA set: brain development (GO:0007420)
